# Pancreatic Carcinoma

Organism: Homo sapiens
Source: Harmonizome dataset CTD Gene-Disease Associations
Set type: disease
Association: gene-disease associations by manual literature curation
Measurement: association by literature curation

A carcinoma that is manifested in cells found in the tissues of the pancreas.. Tumors or cancer of the PANCREAS. Depending on the types of ISLET CELLS present in the tumors, various hormones can be secreted: GLUCAGON from PANCREATIC ALPHA CELLS; INSULIN from PANCREATIC BETA CELLS; and SOMATOSTATIN from the SOMATOSTATIN-SECRETING CELLS. Most are malignant except the insulin-producing tumors (INSULINOMA).|A carcinoma that is located_in cells found in the tissues of the pancreas. (Experimental Factor Ontology, EFO_0002618)

Genes (1):
- SOD2 (superoxide dismutase 2)

Link: http://ctdbase.org/detail.go?type=disease&acc=MESH:C562463
